Gene list: MP_SPINA_BIFIDA_CYSTICA
Species: Mus musculus
Database: MSigDB 2026.2.Mm, Mammalian Phenotype Ontology
Description: spinal bifida in which a hernial cyst containing meninges (meningocele), spinal cord (myelocele), or both (myelomeningocele) protrudes through a congenital cleft in the vertebral column; the protruding sac is encased in a layer of skin or a fine membrane that readily ruptures, causing leakage of cerebrospinal fluid and an increased risk of meningeal infection
Exact source: MP:0012547

Members (5):
- Tulp3 (TUB like protein 3)
- Grhl3 (grainyhead like transcription factor 3)
- Traf4 (TNF receptor associated factor 4)
- Lrp6 (low density lipoprotein receptor-related protein 6)
- Pax3 (paired box 3)
